# borate efflux transmembrane transporter activity

Organism: Sus scrofa
Source: Gene Ontology annotations
Aspect: molecular function
Evidence codes: IEA electronic annotation

Enables the transfer of borate from the inside of the cell to the outside of the cell across a membrane.

Genes annotated directly (1):
- SLC4A11 (solute carrier family 4 member 11): enables, IEA

Identifier: GO:0080139
Parent terms: is a efflux transmembrane transporter activity
